# rno-miR-2985

Organism: Rattus norvegicus
Source: miRDB v6.0
Method: targets predicted by MirTarget, scored from 50 to 100; a score above 80 is most likely real

Predicted targets, score 80 to 90 (19):
- Ccdc90b (coiled-coil domain containing 90B)
- Ccnc (cyclin C)
- Cdk8 (cyclin-dependent kinase 8)
- Col5a2 (collagen type V alpha 2 chain)
- Gclm (glutamate cysteine ligase, modifier subunit)
- Mbnl2 (muscleblind-like splicing regulator 2)
- Pard6b (par-6 family cell polarity regulator beta)
- Pcdha4 (protocadherin alpha 4)
- Pitx2 (paired-like homeodomain 2)
- Pmp22 (peripheral myelin protein 22)
- Pole3 (DNA polymerase epsilon 3, accessory subunit)
- Ppp3r1 (protein phosphatase 3, regulatory subunit B, alpha)
- Ptp4a2 (protein tyrosine phosphatase 4A2)
- Reln (reelin)
- Smokl3 (sperm motility kinase like 3)
- Sycp3 (synaptonemal complex protein 3)
- Thnsl2 (threonine synthase-like 2)
- Tle4 (TLE family member 4, transcriptional corepressor)
- Trappc8 (trafficking protein particle complex subunit 8)

Predicted targets, score 90 to 100 (7):
Sbno1, Zbtb24, Tcf7l2, Elovl6, Irf6, Scn2a, Rpf2
